# HOXA1 (homeobox A1)

Organism: Homo sapiens
Source: ChEA3 tissue library, circulatory
Content: genes co-expressed with the factor in samples of this tissue

Co-expressed genes (300):
HOXA4, MED24, PKN3, MAP4K2, PRXL2B, SPINDOC, HOXB4, HOXB6, ZNF512B, GIT1, SLC4A11, NUP62, ADGRG1, DBNDD1, ESAM, C1orf35, HOXB3, TMEM109, ATP6AP1, ENG, PXN, ARMC7, RGS19, INPP5E, SEMA3F,
ICAM2, HOXB7, NADK, REPIN1, TEPSIN, DGKZ, PRR14, DCAF15, MEN1, KAT2A, SH2D3C, SAMD10, SEMA6B, RANGAP1, RSAD1, NDOR1, ROBO4, PGAP6, DNAAF5, TMEM102, HOXA7, PRR29, ECE1, SLC29A1, TSPAN14,
ORAI1, TBC1D13, PLAAT1, HOXB8, GALE, LIMD2, SHKBP1, NECTIN2, ZNF142, PIAS4, ZNF598, E2F4, PCGF2, HOXB5, TCF3, LRRC20, ATXN7L3, GGA3, PRKD2, CORO7, TOP3B, HSF1, GBX2, ELL3, LRCH4,
GNAI2, GOLGA8H, ZFP92, SLC9A5, SLC25A35, SLC45A3, SYNGR2, SCRIB, LRRC3, PLXND1, EDC4, PYGO2, INTS15, TOR2A, VSIG2, GTF2H4, NECTIN1, RBM38, ZNF341, RNPEPL1, RAPGEFL1, UBALD2, LTB4R2, REXO1, SLC37A4,
HMGA1, GPSM3, FRS3, RHPN1, DIPK2B, EFNA4, PATZ1, RNF166, ZGLP1, BCAR1, RASIP1, COASY, RAC3, SIN3B, ADAT3, ELAC2, HPCAL1, ELMO3, COL27A1, ULK3, RAB5C, GRN, MFNG, BRME1, TAFAZZIN,
C1orf115, GMIP, ADAM15, XKR8, STRN4, NRGN, TSC22D4, KHK, TUSC2, CCAR2, LYPLA2, AC255361.1, PPCDC, ZNF768, CCND3, CNOT3, CCNJL, ZDHHC8, CCDC137, SPNS1, ARHGEF15, CLSTN3, CSK, CPSF1, SLC16A13,
EPHB2, FSD1, MYLK2, SLC26A11, ATP6V0E2, CDH5, C19orf47, SLC8B1, GAS2L1, LYL1, RAB11FIP3, CLMB, RPUSD1, CCDC97, SOX15, SYMPK, SAMD14, RAI1, EPHA2, KPTN, SPAAR, AGAP3, SCAMP5, TBKBP1, DUSP8P5,
TMEM86B, TOMM40L, SMARCD1, TARBP2, SIPA1, ATG2A, BAG6, SLC16A5, SHROOM1, ANKRD13B, DND1P1, TMEM39B, PEAR1, COL18A1, FBXO10, C6orf136, ANAPC2, VARS2, MCAM, HDAC10, LRSAM1, ABI3, PLAGL2, ZNF205, VAC14,
SPHK2, EPOR, ZNF524, NHSL3, SGSH, RPAP1, CARD10, BORCS6, ZNF653, CRTC2, SH2B1, MAP3K11, INPP5K, CCDC188, GRAP, TDRD10, TUT1, KDM8, DENND4B, ESS2, MRPL38, RP11-104G3.2, RP11-1166P10.1, NAGPA, PLEKHG4,
CLCN7, GORASP1, ETNK2, HID1, TRIM47, ARSL, FAM171A1, SNAPC4, TMEM94, SETD1A, SNRNP70, RELA, GATA2, MAN2A2, SGTA, TBCD, UBQLN4, PLCG1, DOCK6, CHKB-CPT1B, ZNF628, ZNF775, CABLES2, ZDHHC18, SLC37A1,
JUP, SAP25, PTBP1, SSBP4, PHC1P1, ARHGAP33, MGAT5B, IL31RA, FIZ1, EML3, GET4, DUS1L, TTLL4, CEL, PAK4, AC093838.4, SMG5, RNF208, DHX34, B3GNT8, CSNK1D, CMTM1, SRRT, U47924.6, ACIN1,
CBARP, FHOD1, WRAP73, HSD17B14, HOXA6, FAM131C, ARHGEF1, ABCA3, APLN, GOLGA8K, SMPD4, SMARCB1, BCL2L1, GPX1, HGS, HOXD4, TXNRD2, ZC3H7B, RPP25, NBEAL2, DDX39A, TAF6L, CASKIN2, EFNA3, CTC-435M10.3
